# Ile/Val iModulon

Organism: Escherichia coli K-12 MG1655
Source: iModulonDB, dataset modulome
Method: independent component analysis of an RNA expression compendium
Expression variance explained: 0.26%

Member genes:
- uhpB (b3668): sensory histidine kinase UhpB [Signal transduction mechanisms]
- uhpA (b3669): DNA-binding transcriptional activator UhpA [Transcription]
- ilvN (b3670): acetohydroxy acid synthase I subunit IlvN [Amino acid transport and metabolism]
- ilvB (b3671): acetohydroxy acid synthase I subunit IlvB [Coenzyme transport and metabolism]
- ilvM (b3769): acetolactate synthase II subunit IlvM [Amino acid transport and metabolism]
- ilvC (b3774): ketol-acid reductoisomerase (NADP(+)) [Amino acid transport and metabolism]
- ilvG (b4488): acetolactate synthase II subunit IlvG, N-terminal fragment (pseudogene) [Coenzyme transport and metabolism]

Function: Isoleucine and valine biosynthesis
Category: Amino Acid Metabolism
